Organism: Homo sapiens
Source: miEAA, GO Annotations indirect mature

microRNAs (3):
hsa-miR-224-5p, hsa-miR-9-5p, hsa-miR-21-5p

microRNA set: negative regulation of exo-alpha-sialidase activity (GO:1903016)
